Organism: Mus musculus
Source: MSigDB 2026.2.Mm, Mammalian Phenotype Ontology

Members (6):
- Myo1a (myosin IA)
- Enpp7 (ectonucleotide pyrophosphatase/phosphodiesterase 7)
- E2f4 (E2F transcription factor 4)
- Foxl1 (forkhead box L1)
- Igf2bp1 (insulin-like growth factor 2 mRNA binding protein 1)
- Myc (Myc proto-oncogene, bHLH transcription factor)

Gene set: MP_DECREASED_SMALL_INTESTINAL_VILLUS_SIZE
reduced size of the tiny hair-like projections that protrude from the inside of the small intestine that contain blood vessels that capture digested nutrients that are absorbed through the intestinal wall; the villi increase the absorptive surface area of the small intestine by approximately 30-fold
Exact source: MP:0008142
